hypotaurine monooxygenase activity
Mus musculus, Gene Ontology annotations

Catalysis of the reaction: H+ + hypotaurine + NADPH + O2 = H2O + NADP+ + taurine.

Identifier: GO:0047822
Synonyms: hypotaurine dehydrogenase activity
Parent terms: is a oxidoreductase activity, acting on paired donors, with incorporation or reduction of molecular oxygen, NAD(P)H as one donor, and incorporation of one atom of oxygen
Aspect: molecular function
Evidence codes: IEA electronic annotation; IMP mutant phenotype; ISO sequence orthology; ISS sequence or structural similarity

Genes annotated directly (3):
- Gm4847 (predicted gene 4847): enables, IEA
- Fmo3 (flavin containing monooxygenase 3): enables, ISS; IEA; ISO
- Fmo1 (flavin containing monooxygenase 1): enables, IMP PMID:32156684; IEA; ISO
